Gene group: Pleckstrin and Sec7 domain containing (PSD)
Species: Homo sapiens
Database: HGNC gene groups
Identifier: HGNC group 1948
Parent terms: subgroup of Sec7 family

Members (4):
PSD4, PSD3, PSD2, PSD
